Organism: Rattus norvegicus
Source: miRDB v6.0
Method: targets predicted by MirTarget, scored from 50 to 100; a score above 80 is most likely real

Predicted targets, score 80 to 90 (28):
Btg2, Arf4, Gnb3, Ppp3r1, Pttg1ip, Tle3, Paip1, Fos, Cdk19, Ddit4, Kif16b, Prkaa1, Rsbn1l, Galnt18, Rnps1, Hey2, Ing2, Zfp36l2, Dmrt3, Eif3j, Rab1a, Sema6d, Bicdl1, Chsy1, Atosa,
Clec7a, Fmr1, Zfp385a

Predicted targets, score 90 to 100 (18):
- Atpaf1 (ATP synthase mitochondrial F1 complex assembly factor 1)
- Cdkn1b (cyclin-dependent kinase inhibitor 1B)
- Dcun1d4 (defective in cullin neddylation 1 domain containing 4)
- Fermt2 (FERM domain containing kindlin 2)
- Gab1 (GRB2-associated binding protein 1)
- Hectd2 (HECT domain E3 ubiquitin protein ligase 2)
- Hipk1 (homeodomain interacting protein kinase 1)
- Mapk6 (mitogen-activated protein kinase 6)
- Megf9 (multiple EGF-like-domains 9)
- Mier3 (MIER family member 3)
- Mrap (melanocortin 2 receptor accessory protein)
- Mylip (myosin regulatory light chain interacting protein)
- Rbm24 (RNA binding motif protein 24)
- Rfx7 (regulatory factor X, 7)
- Smarca5 (SNF2 related chromatin remodeling ATPase 5)
- St6galnac3 (ST6 N-acetylgalactosaminide alpha-2,6-sialyltransferase 3)
- Tyw5 (tRNA-yW synthesizing protein 5)
- Wdr47 (WD repeat domain 47)

microRNA: rno-miR-222-3p
